Organism: Homo sapiens
Source: GeneSigDB
Tissue: Leukemia
Study organism: Human
Platform: affy_U133A
Source paper: PMID 18410693, TableS101

Genes (77):
- DESI2 (desumoylating isopeptidase 2)
- SYT1 (synaptotagmin 1)
- SORBS1 (sorbin and SH3 domain containing 1)
- QRSL1 (glutaminyl-tRNA amidotransferase subunit QRSL1)
- TSPAN17 (tetraspanin 17)
- KANK1 (KN motif and ankyrin repeat domains 1)
- CCDC81 (coiled-coil domain containing 81)
- PNP (purine nucleoside phosphorylase)
- PTBP2 (polypyrimidine tract binding protein 2)
- BANK1 (B cell scaffold protein with ankyrin repeats 1)
- MELTF (melanotransferrin)
- SS18L2 (SS18 like 2)
- APBB2 (amyloid beta precursor protein binding family B member 2)
- EVI2A (ecotropic viral integration site 2A)
- PHACTR3 (phosphatase and actin regulator 3)
- TMEM183A (transmembrane protein 183A)
- SYNPO (synaptopodin)
- CMTM8 (CKLF like MARVEL transmembrane domain containing 8)
- MPP7 (MAGUK p55 scaffold protein 7)
- ZBTB18 (zinc finger and BTB domain containing 18)
- PLEKHF2 (pleckstrin homology and FYVE domain containing 2)
- MAPKAPK2 (MAPK activated protein kinase 2)
- HIP1R (huntingtin interacting protein 1 related)
- WNT16 (Wnt family member 16)
- ARPC5 (actin related protein 2/3 complex subunit 5)
- GOLGA3 (golgin A3)
- EAF2 (ELL associated factor 2)
- PBX1 (PBX homeobox 1)
- SLC27A2 (solute carrier family 27 member 2)
- CD58 (CD58 molecule)
- IRAG2 (inositol 1,4,5-triphosphate receptor associated 2)
- ARHGAP45 (Rho GTPase activating protein 45)
- MSN (moesin)
- DDX54 (DEAD-box helicase 54)
- BLK (BLK proto-oncogene, Src family tyrosine kinase)
- CIRBP (cold inducible RNA binding protein)
- RASA2 (RAS p21 protein activator 2)
- FAT1 (FAT atypical cadherin 1)
- ACAD8 (acyl-CoA dehydrogenase family member 8)
- MERTK (MER proto-oncogene, tyrosine kinase)
- IRF4 (interferon regulatory factor 4)
- MME (membrane metalloendopeptidase)
- GNPTAB (N-acetylglucosamine-1-phosphate transferase subunits alpha and beta)
- SERINC4 (serine incorporator 4)
- ALOX5AP (arachidonate 5-lipoxygenase activating protein)
- SLAMF1 (signaling lymphocytic activation molecule family member 1)
- TMEM131L (transmembrane 131 like)
- NCAPD3 (non-SMC condensin II complex subunit D3)
- NID2 (nidogen 2)
- KIAA0040 (KIAA0040)
- CMTM3 (CKLF like MARVEL transmembrane domain containing 3)
- FNBP1 (formin binding protein 1)
- BACH2 (BACH transcriptional regulator 2)
- ITM2B (integral membrane protein 2B)
- PRR5 (proline rich 5)
- FKBP5 (FKBP prolyl isomerase 5)
- MTCL1 (microtubule crosslinking factor 1)
- SAMD4A (sterile alpha motif domain containing 4A)
- ANKS1B (ankyrin repeat and sterile alpha motif domain containing 1B)
- CD99 (CD99 molecule (Xg blood group))
- FAM3C (FAM3 metabolism regulating signaling molecule C)
- LRRC15 (leucine rich repeat containing 15)
- SUSD6 (sushi domain containing 6)
- AC068418.1
- HMX2 (H6 family homeobox 2)
- ATP6AP2 (ATPase H+ transporting accessory protein 2)
- BTBD6 (BTB domain containing 6)
- PITPNC1 (phosphatidylinositol transfer protein cytoplasmic 1)
- VPS26B (VPS26 retromer complex component B)
- GLDC (glycine decarboxylase)
- GNAQ (G protein subunit alpha q)
- IGSF3 (immunoglobulin superfamily member 3)
- HTRA3 (HtrA serine peptidase 3)
- FLI1 (Fli-1 proto-oncogene, ETS transcription factor)
- ZNF618 (zinc finger protein 618)
- RNF144B (ring finger protein 144B)
- PARP1 (poly(ADP-ribose) polymerase 1)

Signature: Leukemia_Kiiveri08_100genes_E2A-PBX1Parallel
Table S10 Top 100 chi-square probe sets selected for E2A-PBX1ÿ in parallel format
